Organism: Pan troglodytes
Source: singleCellBase
Tissue: Brain

Markers, PMID 32424074 (22):
- COL9A1 (collagen type IX alpha 1 chain)
- SDC3 (syndecan 3)
- APOD (apolipoprotein D)
- TIAM1 (TIAM Rac1 associated GEF 1)
- SLC17A7 (solute carrier family 17 member 7)
- GAD1 (glutamate decarboxylase 1)
- MOBP (myelin associated oligodendrocyte basic protein)
- SMOC1 (SPARC related modular calcium binding 1)
- PDGFRA (platelet derived growth factor receptor alpha)
- DSCAM (DS cell adhesion molecule)
- MBP (myelin basic protein)
- CSPG4 (chondroitin sulfate proteoglycan 4)
- TAC1 (tachykinin precursor 1)
- GPNMB (glycoprotein nmb)
- PCP4 (Purkinje cell protein 4)
- PTPRZ1 (protein tyrosine phosphatase receptor type Z1)
- FERMT1 (FERM domain containing kindlin 1)
- GPR17 (G protein-coupled receptor 17)
- NEU4 (neuraminidase 4)
- BCAN (brevican)
- MOG (myelin oligodendrocyte glycoprotein)
- VCAN (versican)

Markers, PMID 32424074 (22):
APOD, CLDN11, CLDND1, CNP, CNTN2, DBNDD2, GAD2, MAG, MBP, MOBP, MOG, NEUROD1, PCP4, PLP1, PPP1R14A, QDPR, RELN, SLC17A7, SPP1, TF, TIAM1, TMEM144

Cell type: Oligodendrocytes, Brain
Subtypes: Oligodendrocyte progenitors
Papers: Single-cell-resolution transcriptome map of Human, chimpanzee, bonobo, and macaque brains
